Organism: Homo sapiens
Source: Probes & Drugs

Targets (28):
- ADRA2A (adrenoceptor alpha 2A): biochemical pActivity 4.72
- ADRA2B (adrenoceptor alpha 2B): biochemical pActivity 4.72
- ADRA2C (adrenoceptor alpha 2C): biochemical pActivity 4.72
- CTSK (cathepsin K): biochemical pActivity 4.82
- CYP1A2 (cytochrome P450 family 1 subfamily A member 2): biochemical pActivity 5.5
- CYP2A13 (cytochrome P450 family 2 subfamily A member 13): biochemical pActivity 5.04
- CYP2A6 (cytochrome P450 family 2 subfamily A member 6): biochemical pActivity 5.7
- CYP2D6 (cytochrome P450 family 2 subfamily D member 6 (gene/pseudogene)): biochemical pActivity 4.5
- CYP3A4 (cytochrome P450 family 3 subfamily A member 4): biochemical pActivity 4.4
- HTR1A (5-hydroxytryptamine receptor 1A): biochemical pActivity 6.98
- HTR1B (5-hydroxytryptamine receptor 1B): agonist; biochemical pActivity 6.3
- HTR1D (5-hydroxytryptamine receptor 1D): agonist; biochemical pActivity 7.1
- HTR1E (5-hydroxytryptamine receptor 1E): agonist; biochemical pActivity 6.05
- HTR1F (5-hydroxytryptamine receptor 1F): agonist; biochemical pActivity 5.6
- HTR2A (5-hydroxytryptamine receptor 2A): agonist, inhibitor; biochemical pActivity 6.55; cellular pActivity 8.13
- HTR2B (5-hydroxytryptamine receptor 2B): biochemical pActivity 6.42
- HTR2C (5-hydroxytryptamine receptor 2C): agonist; biochemical pActivity 6.4
- HTR6 (5-hydroxytryptamine receptor 6): agonist; biochemical pActivity 7.16; cellular pActivity 6.75
- HTR7 (5-hydroxytryptamine receptor 7): agonist; biochemical pActivity 6.8; cellular pActivity 6.8
- MAOA (monoamine oxidase A): inhibitor
- MAOB (monoamine oxidase B): inhibitor
- MPO (myeloperoxidase): biochemical pActivity 6.11
- NFKB1 (nuclear factor kappa B subunit 1): biochemical pActivity 4.9
- PMP22 (peripheral myelin protein 22): biochemical pActivity 4.02
- SLC6A2 (solute carrier family 6 member 2): biochemical pActivity 6.14
- SLC6A3 (solute carrier family 6 member 3): biochemical pActivity 6.79
- SLC6A4 (solute carrier family 6 member 4): biochemical pActivity 7.49
- TAAR1 (trace amine associated receptor 1): biochemical pActivity 5.96; cellular pActivity 5.66

Compound: TRYPTAMINE
